Organism: Homo sapiens
Source: ChEA3 tissue library, lung
Content: genes co-expressed with the factor in samples of this tissue

Co-expressed genes (300):
BIRC6 USP34 CEP350 NF1 MED13 CPLANE1 PSMD10P1 NBEAL1 CHD9 BPTF ZC3H11A DMXL1 ASH1L ATAD2B BLTP1 ZNF460 VPS13A PIKFYVE BRWD1 SMG1 VPS13C LRBA ANKRD36 KMT2C ATRX
RBM12B SMG1P1 UBR3 ERCC6L2 WDFY3 TAS2R30 SETX RP11-274B21.1 NSD1 ALMS1 MGA RIF1 AP000769.1 DST GOLGB1 ATM MYCBP2 ZMYM2 KANSL1 MON2 CTC-250P20.1 SETD2 HELZ BDP1 LRRTM2
PHF3 ANKRD17 RANBP2 MDN1 TTC3 PRR14L PRDX3P4 CRYBG3 ZNF407 TRIP12 ZNF782 PHF20L1 HERC1 BAZ2B TRIP11 CLASP1 KDM5A CDC42BPA SMG1P5 AKAP9 MKLN1 ZNF678 USP24 NCOA2 SMG1P3
ARFGEF1 RAB11FIP1P1 ZNF451 GPR52 PCNX1 CHD6 GPATCH2L ELK4 RAB3GAP2 AFF4 TAS2R18P ATG2B ZNF507 RP11-568G11.4 ZNF236 VPS13B RNF169 NFAT5 MTR LCOR MED13L BRWD3 YBX1P7 UBR5 UBR1
BTAF1 RICTOR SCAF8 JMJD1C MAPK6P3 MTRNR2L1 CLDN20 CHD2 CLOCK SPG11 GOLGA4 PHIP PRRC2C LTN1 MTRNR2L12 RNF213 ANKRD26 TAS2R19 LRRC37A4P PFN1P2 HECTD4 NIPBL TAS2R3 NUFIP2 FGD6
VMP1 DICER1 RP11-1023L17.1 TASOR2 XRN1 SP3 SNX13 ARFGEF2 TNKS DOP1A RP11-289A15.1 TUT4 USP9X MTRNR2L11 CDK13 MTRNR2L8 UBN2 RP11-631M21.7 AC003989.4 FBXL4 DOCK1 PRSS48 RC3H1 RP11-829H16.5 CEP290
SCAF11 AC092881.1 FAT1 ARHGAP12 GCC2 NR2C2 RP11-317B17.4 BOD1L1 ARID2 DMXL2 TAS2R63P TRPM7 TAOK1 ZNF292 VPS54 TULP4 TUT7 PCM1 ZNF780B TAS2R50 ZBTB41 AC018463.4 KDM5B RB1CC1 HMGB3P9
RALGAPA1P1 SUPT16HP1 ZMYM4 LRRC37A2 TPR DDX18P5 RFX7 CEP192 PATJ FRYL GTF2I RIC1 UBR2 ZDBF2 ZNF207 RP11-1264N5.1 PDS5A FNDC3B TBL1XR1 NBEA HIVEP1 HSPD1P11 RP5-1049G16.4 ZNF510 RPL12P20
CTD-2146O16.1 LPP RP1-224A6.8 ZNF81 SETD5 TMEM14EP TANC2 ICE1 VPS13D BMP2KL OR13K1P TAS2R20 ECPAS CHD8 SOS1 SPDYE16 RPL6P7 PLLP MIB1 LNPEP SF3A3P1 RP11-474L11.5 SCAND3P1 FNIP1 ZNF644
RPL7P14 ERBIN RLIM SMAD5 SACK1A ZFC3H1 TAS2R64P SLC5A3 BRAF INSYN2A INVS APC SYNE2 NCOA3 RP11-160A9.3 RPL3P6 ZNF75BP PHF14 PHC3 NDUFB4P2 YTHDC2 MAN1A2 RALGAPB SPICE1 ZBTB37
RBAK BIVM-ERCC5 RP11-180P8.4 LIG3 BRD10 VPS8 TOR1AIP2 HECTD1 ARHGAP5 DNAJC13 PLEKHA8 INO80D AC159540.14 ZDHHC21 ZNF518A MBD5 MTX3 MKRN5P ARHGEF12 RPL31P20 OR13H1 RP11-274J7.3 PPP1R9A PLCG2 VCPIP1
NOTCH2NLA MTUS1 RP11-797J4.1 TAS2R46 RP11-631M6.3 RP11-1070B7.3 AC007000.10 KIF1B SREK1 DYNC2H1 SMG1P6 RP11-767L7.1 ZNF254 CTD-2540L5.9 TYRO3P GJA6P ZFYVE16 SFR1P1 PURA PIK3C2A OR1AA1P RP11-177N22.2 SMC5 MAP3K2 AC073109.2

Transcription factor: ZBED6 (zinc finger BED-type containing 6)
